# positive regulation of iron-sulfur cluster assembly

Organism: Gallus gallus
Source: Gene Ontology annotations
Aspect: biological process
Evidence codes: IEA electronic annotation

Any process that activates or increases the frequency, rate or extent of iron-sulfur cluster assembly.

Genes annotated directly (1):
- ABCB7 (ATP binding cassette subfamily B member 7): involved in, IEA

Identifier: GO:1903331
Synonyms: positive regulation of iron-sulphur cluster assembly; up regulation of iron-sulfur cluster assembly; up regulation of iron-sulphur cluster assembly; up-regulation of iron-sulfur cluster assembly; up-regulation of iron-sulphur cluster assembly; upregulation of iron-sulfur cluster assembly
Parent terms: is a positive regulation of cellular component organization; is a regulation of iron-sulfur cluster assembly
Regulates: positively regulates iron-sulfur cluster assembly
